Organism: Homo sapiens
Source: miEAA, miRTarBase mature

microRNAs (1):
- hsa-miR-335-5p

microRNA set: RGS7BP
